Organism: Homo sapiens
Source: GenCC gene-disease validity submissions

Genes (1):
- ERCC4 (ERCC excision repair 4, endonuclease catalytic subunit): strong (autosomal recessive, Ambry Genetics)

Disease: XFE progeroid syndrome
Identifier: MONDO:0012590
